multiple congenital anomalies-hypotonia-seizures syndrome 1
Drosophila melanogaster, Alliance of Genome Resources disease annotations

A multiple congenital anomalies-hypotonia-seizures syndrome that is characterized by neonatal hypotonia, lack of psychomotor development, seizures, dysmorphic features, and variable congenital anomalies involving the cardiac, urinary, and gastrointestinal systems and has material basis in homozygous mutation in the PIGN gene on chromosome 18q21.

Identifier: DOID:0080138
Synonyms: glycosylphosphatidylinositol biosynthesis defect 3; GPIBD3; MCAHS1
Parent terms: is a autosomal recessive disease; is a multiple congenital anomalies-hypotonia-seizures syndrome
Evidence codes: IEA electronic annotation

Associated genes (5):
- CG13978 (uncharacterized protein): implicated via orthology, IEA based on PIGN (Hsa)
- CG4907 (uncharacterized protein): implicated via orthology, IEA based on PIGN (Hsa)
- CG5342 (uncharacterized protein): implicated via orthology, IEA based on PIGN (Hsa)
- CG6790 (uncharacterized protein): implicated via orthology, IEA based on PIGN (Hsa)
- PIG-N (Phosphatidylinositol glycan anchor biosynthesis class N): implicated via orthology, IEA based on PIGN (Hsa)
